# connective tissue type mast cell, lung

Organism: Homo sapiens
Source: Human Reference Atlas ASCT+B tables
Organ: lung

Gene markers (7):
- CMA1 (chymase 1)
- CPA3 (carboxypeptidase A3)
- KIT (KIT proto-oncogene, receptor tyrosine kinase)
- MS4A2 (membrane spanning 4-domains A2)
- RGS13 (regulator of G protein signaling 13)
- SLC18A2 (solute carrier family 18 member A2)
- TPSAB1 (tryptase alpha/beta 1)

Protein markers (5):
- CMA1 (chymase 1)
- CPA3 (carboxypeptidase A3)
- KIT (KIT proto-oncogene, receptor tyrosine kinase)
- PTPRC (protein tyrosine phosphatase receptor type C)
- TPSAB1 (tryptase alpha/beta 1)

Located in: immune system of respiratory tract
